# NONHSAG050565

Organism: Homo sapiens
Source: miEAA, NPInter precursor

microRNAs (2):
hsa-mir-148b, hsa-mir-98
